Organism: Schizosaccharomyces pombe
Source: Gene Ontology annotations
Aspect: molecular function
Evidence codes: IBA biological aspect of ancestor; IDA direct assay

Genes annotated directly (3):
- nat1 (NatA N-acetyltransferase complex subunit): enables, IBA
- naa15 (NatA N-acetyltransferase complex regulatory subunit Naa15): enables, IDA (has input naa10) PMID:23912279; IBA
- naa25 (NatB N-acetyltransferase complex regulatory subunit Naa25): enables, IBA

GO term: acetyltransferase activator activity
Binds to and increases the activity of an acetyltransferase, an enzyme which catalyzes the transfer of an acetyl group to an acceptor molecule.
Identifier: GO:0010698
Synonyms: acetyltransferase stimulator activity
Parent terms: is a enzyme activator activity
